# CA3-ventr Principal, Hippocampus

Organism: Homo sapiens
Source: ScType database
Tissue: Hippocampus

Expressed markers (7):
- BACE2 (beta-secretase 2)
- HOMER3 (homer scaffold protein 3)
- VGLL3 (vestigial like family member 3)
- COCH (cochlin)
- BOK (BCL2 family apoptosis regulator BOK)
- HS3ST4 (heparan sulfate-glucosamine 3-sulfotransferase 4)
- NKD2 (NKD inhibitor of Wnt signaling pathway 2)
